Cp
Caenorhabditis elegans, Alliance of Genome Resources curated wild-type expression

embryonic cell

Identifier: WBbt:0006117
Parent terms: is a embryonic cell

Genes expressed here (13):
- sdz-33 (F-box associated domain-containing protein sdz-33): (Nematoda Life Stage, in situ reporter) PMID:15581881
- tbx-9 (T-box transcription factor tbx-9): (Nematoda Life Stage, RNA in situ) PMID:15066124
- nhr-2 (Nuclear hormone receptor family member nhr-2): (Nematoda Life Stage, immunohistochemistry) PMID:9133437; (Nematoda Life Stage, in situ reporter) PMID:9133437
- mes-3 (Polycomb protein mes-3): (Nematoda Life Stage, immunohistochemistry) PMID:11729149
- mrg-1 (Mortality factor related protein 1): (Nematoda Life Stage, immunohistochemistry) PMID:17215300
- pal-1 (Homeobox protein pal-1): (Nematoda Life Stage, immunohistochemistry) PMID:11133155; (Nematoda Life Stage, immunohistochemistry) PMID:8861906
- sun-1 (Sun domain-containing protein 1): (Nematoda Life Stage, immunohistochemistry) PMID:15100407
- sdz-36 (SKN-1 Dependent Zygotic transcript): (Nematoda Life Stage, in situ reporter) PMID:15581881
- sdz-4 (F-box domain-containing protein): (Nematoda Life Stage, in situ reporter) PMID:15581881
- tbx-8 (T-box transcription factor tbx-8): (Nematoda Life Stage, RNA in situ) PMID:15066124
- scc-1 (Sister chromatid cohesion protein 1): (Nematoda Life Stage, immunohistochemistry) PMID:12808038
- plp-1 (Transcriptional activator plp-1): (Nematoda Life Stage, immunohistochemistry) PMID:19084000
- inx-3 (Innexin-3): (Nematoda Life Stage, immunohistochemistry) PMID:12679112
